Curated Gene Ontology annotations of one organism
Evidence codes: EXP inferred from experiment

homoserine O-succinyltransferase activity (molecular function, GO:0008899)
- metAS (Homoserine O-succinyltransferase): enables, EXP PMID:28581482

Organism: Methylobacter tundripaludum SV96
